15598354-SuppTable7b
Homo sapiens, Harmonizome dataset GeneSigDB Published Gene Signatures

Study: PMID:15598354
Link: http://genesigdb.org/genesigdb/signaturedetail.jsp?signatureId=15598354-SuppTable7b
Set type: PubMedID
Association: gene-PubMedID associations by PubMedID of publication reporting gene signature
Measurement: association by data aggregation

Genes (37):
ABCD3, ACADSB, ADRA2A, AHCYL1, ATP5MC2, BCL2, CNR1, CREBBP, CX3CR1, DOCK3, GATA3, GEMIN4, GTPBP1, GUCA1A, INSR, ITIH1, ITIH3, MNDA, MSX2, NDP, NHERF2, NPHP1, NPY1R, OMD, PCM1,
PEX12, PPP3CC, PTP4A2, PTPRT, RNASE4, SFRP4, SHBG, SLC12A5, SLC6A12, SLCO1A2, SPRR2C, ZNF629
